# UAUCAGA

Organism: Homo sapiens
Source: miEAA, miRBase Seed family mature

microRNAs (1):
hsa-miR-361-5p
